Phenotype: muscle cell of abdominal 1 dorsal oblique muscle 4
Species: Drosophila melanogaster
Database: FlyBase phenotype annotations (phenotypic class, or the anatomical structure affected)
Description: Any muscle cell (FBbt:00005074) that is part of some abdominal 1 dorsal oblique muscle 4 (FBbt:00058483).
Identifier: FBbt:00000661
Synonyms: A1 DO4 cell
Parent terms: is a muscle cell of A1-7 dorsal oblique muscle 4; is a abdominal 1 dorsal oblique muscle cell; part of abdominal 1 dorsal oblique muscle 4

Genes whose perturbation gives this phenotype (1):
- insc (inscuteable): insc<P8> PMID:7615665
